# Mitochondrial DNA depletion syndrome, hepatocerebrorenal form

Organism: Homo sapiens
Source: Orphanet rare diseases and associated genes

A rare, genetic, mitochondrial DNA depletion syndrome characterized by neonatal or early-infantile onset hepatopathy (manifesting with hepatomegaly, cholestasis, increased transaminases, coagulopathy, hypoalbuminemia, ascites, and/or liver failure), associated with renal tubulopathy and progressive neurodegenerative manifestations, which include muscular atrophy, hyporeﬂexia, ataxia, sensory neuropathy, epilepsy, sensorineural hearing impairment, psychomotor regression, athetosis, nystagmus, and/or ophthalmoplegia. Patients typically present with recurrent vomiting, severe failure to thrive, feeding difficulties, and fasting hypoglycemia.

Associated genes (1):
- TWNK (twinkle mtDNA helicase): disease-causing germline mutation(s), PMID:23375728

Identifier: ORPHA:363534
Parent terms: is a Mitochondrial DNA depletion syndrome, hepatocerebral form; is a Neurometabolic disease; is a Genetic renal tubular disease; is a Rare renal tubular disease; is a Rare disorder potentially indicated for kidney transplant
